# L-ornithine transmembrane transporter activity

Organism: Drosophila melanogaster
Source: Gene Ontology annotations
Aspect: molecular function
Evidence codes: IBA biological aspect of ancestor; ISS sequence or structural similarity

Enables the transfer of L-ornithine from one side of a membrane to the other. L-ornithine is 2,5-diaminopentanoic acid.

Genes annotated directly (4):
- CG7255 (uncharacterized protein): enables, IBA
- CG1628 (uncharacterized protein): enables, ISS; IBA
- slif (slimfast): enables, IBA
- CG5535 (uncharacterized protein): enables, IBA

Identifier: GO:0000064
Parent terms: is a L-amino acid transmembrane transporter activity
